Organism: Mus musculus
Source: Gene Ontology annotations
Aspect: molecular function
Evidence codes: IBA biological aspect of ancestor; IDA direct assay; IEA electronic annotation; ISO sequence orthology; ISS sequence or structural similarity; TAS traceable author statement

Genes annotated directly (9):
- Smug1 (single-strand selective monofunctional uracil DNA glycosylase): enables, IEA; ISO; ISS PMID:12718543
- Nthl1 (nth (endonuclease III)-like 1 (E.coli)): enables, IDA PMID:9743625; IEA; ISO
- Neil3 (nei like 3 (E. coli)): enables, IDA PMID:20185759; TAS; IEA; IBA; 1 more
- Tdg (thymine DNA glycosylase): enables, IDA PMID:21722948; IDA PMID:21817016; IEA; ISO
- Mpg (N-methylpurine-DNA glycosylase): enables, IEA
- Neil1 (nei endonuclease VIII-like 1 (E. coli)): enables, IDA PMID:12200441; IEA; IBA
- Ogg1 (8-oxoguanine DNA-glycosylase 1): enables, TAS PMID:12200441; ISO
- Mutyh (mutY DNA glycosylase): enables, TAS PMID:12200441; TAS; ISO
- Neil2 (nei like 2 (E. coli)): enables, IEA

Further genes annotated to more specific terms (3):
- Mbd4 (methyl-CpG binding domain protein 4)
- Pcna (proliferating cell nuclear antigen)
- Ung (uracil DNA glycosylase)

GO term: DNA N-glycosylase activity
Catalysis of the removal of damaged bases by cleaving the N-C1' glycosidic bond between the target damaged DNA base and the deoxyribose sugar. The reaction releases a free base and leaves an apurinic/apyrimidinic (AP) site.
Identifier: GO:0019104
Synonyms: DNA glycosylase activity
Parent terms: is a hydrolase activity, hydrolyzing N-glycosyl compounds; is a catalytic activity, acting on DNA
Child terms with annotated genes: mismatch base pair DNA N-glycosylase activity (4); oxidized base lesion DNA N-glycosylase activity (4); alkylbase DNA N-glycosylase activity (1); deaminated base DNA N-glycosylase activity (3)
